# oocyte differentiation

Organism: Danio rerio
Source: FishEnrichr library Phenotype GeneRIF Predicted zscore
Set type: genes predicted for the term from their co-expression with genes already linked to it

Genes (67):
kdr, mid1ip1l, irag2, dysf, heg1, jmjd6, lnx2b, slc25a25a, flii, ntrk3a, tnpo2a, cyp11a1.1, myo18ab, dnmt1, mylipa, ubr3, ahctf1, dtl, pi4kaa, aspm, caprin2, epcam, trpv4, nrp2b, myh9a,
nus1, sox19b, ninl, diaph2, rab8a, dock1, kank2, mxtx2, pard6gb, ca15b, myh10, atp7a, urb2, ppp2r3a, plk1, ncapd2, tgfb2, cdh5, notch1b, sptan1, rock2a, il6st, hmmr, scrib, pak4,
zbtb4, ldb2a, kif11, ambra1b, clcn2b, rbpja, itpr3, scn8aa, bmp15, vclb, bmb, plxnb2a.1, kmt2a, sass6, top2a, flncb, brca2
